peptidyl-lysine desuccinylation
Homo sapiens, Gene Ontology annotations

The removal of a succinyl group (CO-CH2-CH2-CO) from a succinylated lysine residue in a peptide or protein.

Identifier: GO:0036049
Parent terms: is a peptidyl-lysine modification; is a protein desuccinylation
Aspect: biological process
Evidence codes: IDA direct assay

Genes annotated directly (1):
- SIRT5 (sirtuin 5): involved in, IDA PMID:21908771; IDA PMID:22076378
